Elevated circulating proinsulin concentration
Homo sapiens, Human Phenotype Ontology gene annotations

The concentration of proinsulin in the blood circulation is above the upper limit of normal.

Identifier: HP:6000419
Synonyms: Elevated plasma proinsulin
Parent terms: is a Abnormal circulating hormone concentration

Genes with this phenotype in their diseases (1):
- PCSK1 (proprotein convertase subtilisin/kexin type 1): obesity due to prohormone convertase I deficiency (OMIM:600955, 1/1)
